Set: PMC4302085 F1
Species: Homo sapiens
Database: Enrichr library PFOCR Pathways 2023
Study: PMC4302085
Set type: genes read from a pathway figure of a published paper
Resource: https://pfocr.wikipathways.org/

Genes (9):
PDK1, MDM2, MTOR, IGF1R, RICTOR, EGF, PTEN, RHEB, EGFR
